# regulation of endoplasmic reticulum stress-induced intrinsic apoptotic signaling pathway

Organism: Bos taurus
Source: Gene Ontology annotations
Aspect: biological process
Evidence codes: IBA biological aspect of ancestor; IEA electronic annotation

Any process that modulates the frequency, rate or extent of an endoplasmic reticulum stress-induced intrinsic apoptotic signaling pathway.

Genes annotated directly (2):
- EIF2AK3 (eukaryotic translation initiation factor 2 alpha kinase 3): involved in, IEA
- ERP29 (endoplasmic reticulum protein 29): involved in, IBA; IEA

Further genes annotated to more specific terms (8):
PARK7 SYVN1 SIRT1 WFS1 CREB3 LRRK2 RNF183 PTPN1

Identifier: GO:1902235
Synonyms: regulation of apoptosis in response to ER stress; regulation of apoptosis triggered by ER stress; regulation of endoplasmic reticulum stress-induced apoptosis; regulation of ER stress-induced apoptosis; regulation of intrinsic apoptotic signaling pathway in response to endoplasmic reticulum stress; regulation of intrinsic apoptotic signaling pathway induced by endoplasmic reticulum stress
Parent terms: is a regulation of response to endoplasmic reticulum stress; is a regulation of intrinsic apoptotic signaling pathway
Regulates: regulates intrinsic apoptotic signaling pathway in response to endoplasmic reticulum stress
Child terms with annotated genes: negative regulation of endoplasmic reticulum stress-induced intrinsic apoptotic signaling pathway (6); positive regulation of endoplasmic reticulum stress-induced intrinsic apoptotic signaling pathway (2)
